# respiratory growth: decreased (oleic acid)

Organism: Saccharomyces cerevisiae S288C
Source: Saccharomyces Genome Database phenotype annotations

Genes whose perturbation gives this phenotype (1):
- TOG1 (Tog1p): null, classical genetics, nonfermentable carbon source (similar results were observed  PMID:24998441

Parent terms: is a respiratory growth: decreased
